increased glutathione peroxidase activity
Schizosaccharomyces pombe, PomBase single-locus phenotype annotations

A molecular function phenotype in which the observed rate of glutathione peroxidase activity is increased.

Identifier: FYPO:0004049
Parent terms: is a increased catalytic activity; is a abnormal glutathione peroxidase activity

Genes whose perturbation gives this phenotype (1):
- gst3 (glutathione S-transferase Gst3): gst3+ (wild_type, Overexpression, Enzyme assay data) PMID:12063243
